Organism: Homo sapiens
Source: Enrichr library lncHUB lncRNA Co-Expression
Set type: genes whose expression correlates most with the named gene across public RNA-seq samples
Resource: https://amp.pharm.mssm.edu/lnchub/

Genes (100):
WDR62, REDIC1, NLRP9, MKRN1, UNG, TSPY1, WDR55, DMRT1, RNF17, MAGEB1, ZNF705B, CLEC6A, PIWIL2, ANHX, ZNF729, CLEC4D, POU5F1, IGSF5, HYAL4, WDHD1, USP6, AEN, SALL4, NANOG, OR51B5,
VENTX, TPTE2, TCL1B, BEND3, RCC2, TRIML2, RPL10L, NR6A1, PHC1, GIP, SPMIP9, PSMD3, TDRD10, TSPY3, ACTRT1, POU5F1B, SPATA22, PHTF2, SOWAHD, RBMXL3, PRODH, GPHA2, PIWIL1, MIEN1, DDX4,
CPEB1, ZNF705D, ZNF99, IQCF1, TBPL2, HERC5, LUZP4, MYBL2, MED24, OR51I1, DCAF4L2, PIM2, IQCF5, DAZL, VRTN, ZNF676, SOCS4, ATP11C, NANOS3, KHDC3L, TSPY8, TSPY9, RBMXL2, DCAF4L1, PGAP3,
TSPY2, TSPY10, HDGFL1, ZNF716, WNT8A, ZNF578, MMP25, DDX43, FAM124B, IL12B, TGIF2LY, TSPY4, TBXT, TCL1A, TUBB8, RBM46, ERVW-1, SLC66A3, L1TD1, NANOGP8, PRR23A, GDPD4, ZFP42, ZNF534, C19orf85

Gene set: LINC00838
